# positive regulation of protein localization to spindle pole body

Organism: Drosophila melanogaster
Source: Gene Ontology annotations
Aspect: biological process
Evidence codes: IMP mutant phenotype

Any process that activates or increases the frequency, rate or extent of protein localization to spindle pole body.

Genes annotated directly (1):
- Aladin (aladin): involved in, IMP PMID:26246606

Identifier: GO:1902365
Synonyms: positive regulation of protein localisation to spindle pole body; up regulation of protein localisation to spindle pole body; up regulation of protein localization to spindle pole body; up-regulation of protein localisation to spindle pole body; up-regulation of protein localization to spindle pole body; upregulation of protein localisation to spindle pole body
Parent terms: is a regulation of protein localization to spindle pole body; is a positive regulation of protein localization
Regulates: positively regulates protein localization to spindle pole body
